mannose-6-phosphate isomerase activity
Xenopus tropicalis, Gene Ontology annotations

Catalysis of the reaction: D-mannose 6-phosphate = D-fructose 6-phosphate.

Identifier: GO:0004476
Parent terms: is a intramolecular oxidoreductase activity, interconverting aldoses and ketoses
Aspect: molecular function
Evidence codes: IBA biological aspect of ancestor; IEA electronic annotation

Genes annotated directly (1):
- mpi (mannose phosphate isomerase): enables, IEA; IBA
